P-type monovalent copper transporter activity
Rattus norvegicus, Gene Ontology annotations

Enables the transfer of a solute or solutes from one side of a membrane to the other according to the reaction: ATP + H2O + Cu+(in) = ADP + phosphate + Cu+(out).

Identifier: GO:0140581
Parent terms: is a copper ion transmembrane transporter activity; is a P-type ion transporter activity; is a ATPase-coupled monoatomic cation transmembrane transporter activity
Aspect: molecular function
Evidence codes: IBA biological aspect of ancestor; IEA electronic annotation; ISO sequence orthology; ISS sequence or structural similarity

Genes annotated directly (2):
- Atp7a (ATPase copper transporting alpha): enables, IEA; ISS; IBA; ISO
- Atp7b (ATPase copper transporting beta): enables, IEA; ISS; IBA; ISO
